# CAMSAP3

Organism: Homo sapiens
Source: miEAA, NPInter mature

microRNAs (10):
hsa-miR-10b-3p hsa-miR-16-1-3p hsa-miR-186-3p hsa-miR-378a-5p hsa-miR-378c hsa-miR-378d hsa-miR-378h hsa-miR-378i hsa-miR-542-3p hsa-miR-615-3p
